Eef1a1 (eukaryotic translation elongation factor 1 alpha 1)
Mus musculus, TFLink, small- and large-scale evidence

Targets (2):
- Myh6 (myosin, heavy polypeptide 6, cardiac muscle, alpha)
- Gh (growth hormone)
